Organism: Drosophila melanogaster
Source: Alliance of Genome Resources curated wild-type expression

Genes expressed here (1):
- Gr59c (Gustatory receptor 59c): (adult stage, in situ reporter) PMID:36692370

Structure: broad bitter-sensing neuron of the labellum S-a
Bitter-sensing gustatory receptor neuron of the labellum that innervates a broadly-tuned bitter sensillum of the labellum belonging to group S-a. They express the widest range of Gustatory receptors, including Gr22b, Gr36b and Gr58b, which are generally not expressed in other classes of bitter-sensing neurons of the labellum (Weiss et al., 2011).
Identifier: FBbt:00048154
Parent terms: is a bitter-sensing neuron of labellar taste bristle
